Set: TG(15:0/22:5(7Z,10Z,13Z,16Z,19Z)/22:5(4Z,7Z,10Z,13Z,16Z))
Species: Homo sapiens
Database: Harmonizome dataset HMDB Metabolites of Enzymes
Link: http://www.hmdb.ca/metabolites/HMDB43764
Set type: metabolite
Association: protein-metabolite associations by manual literature curation
Measurement: association by literature curation

Genes (34):
- P4HB (prolyl 4-hydroxylase subunit beta)
- PLB1 (phospholipase B1)
- LPL (lipoprotein lipase)
- MOGAT1 (monoacylglycerol O-acyltransferase 1)
- PNLIP (pancreatic lipase)
- PNLIPRP1 (pancreatic lipase related protein 1)
- MGLL (monoglyceride lipase)
- APOA5 (apolipoprotein A5)
- DGAT1 (diacylglycerol O-acyltransferase 1)
- APOC3 (apolipoprotein C3)
- LIPE (lipase E, hormone sensitive type)
- DGAT2 (diacylglycerol O-acyltransferase 2)
- PNPLA3 (patatin like domain 3, 1-acylglycerol-3-phosphate O-acyltransferase)
- LIPF (lipase F, gastric type)
- CD36 (CD36 molecule (CD36 blood group))
- MOGAT2 (monoacylglycerol O-acyltransferase 2)
- CPT1B (carnitine palmitoyltransferase 1B)
- LIPC (lipase C, hepatic type)
- APOB (apolipoprotein B)
- MOGAT3 (monoacylglycerol O-acyltransferase 3)
- CES1 (carboxylesterase 1)
- CEL (carboxyl ester lipase)
- LIPA (lipase A, lysosomal acid type)
- SLC27A1 (solute carrier family 27 member 1)
- CPT1A (carnitine palmitoyltransferase 1A)
- APOE (apolipoprotein E)
- PNLIPRP2 (pancreatic lipase related protein 2 (gene/pseudogene))
- CPT2 (carnitine palmitoyltransferase 2)
- CETP (cholesteryl ester transfer protein)
- LIPG (lipase G, endothelial type)
- PNPLA4 (patatin like domain 4, phospholipase and triacylglycerol lipase)
- APOA4 (apolipoprotein A4)
- APOA1 (apolipoprotein A1)
- MTTP (microsomal triglyceride transfer protein)
